Organism: Bos taurus
Source: Gene Ontology annotations
Aspect: biological process
Evidence codes: IBA biological aspect of ancestor; IEA electronic annotation; ISS sequence or structural similarity

Genes annotated directly (5):
- APLF (aprataxin and PNKP like factor): involved in, ISS
- ERCC8 (ERCC excision repair 8, CSA ubiquitin ligase complex subunit): involved in, ISS
- TNP1 (transition protein 1): involved in, ISS; IEA
- APTX (aprataxin): involved in, IBA; IEA
- PARP1 (poly(ADP-ribose) polymerase 1): involved in, ISS

Genes annotated directly: involved in, IEA (6):
- ERCC6 (ERCC excision repair 6, chromatin remodeling factor)
- LIG4 (DNA ligase 4)
- SIRT1 (sirtuin 1)
- TDP1 (tyrosyl-DNA phosphodiesterase 1)
- XNDC1 (XRCC1 N-terminal domain containing 1)
- XRCC1 (X-ray repair cross complementing 1)

GO term: single strand break repair
The repair of single strand breaks in DNA. Repair of such breaks is mediated by the same enzyme systems as are used in base excision repair.
Identifier: GO:0000012
Parent terms: is a DNA repair
